# regulation of synapse maturation

Organism: Drosophila melanogaster
Source: Gene Ontology annotations
Aspect: biological process
Evidence codes: IDA direct assay; IMP mutant phenotype

Any process that modulates the extent of synapse maturation, the process that organizes a synapse so that it attains its fully functional state.

Genes annotated directly (3):
- Sec5 (Secretory 5): involved in, IDA (occurs in neuromuscular junction) PMID:12575951; IMP (occurs in neuromuscular junction) PMID:12575951
- Pak (p21-activated kinase): involved in, IDA (occurs in neuromuscular junction) PMID:15295021; IMP (occurs in neuromuscular junction) PMID:15295021
- Lrrk (Leucine-rich repeat kinase): involved in, IMP PMID:21159966

Further genes annotated to more specific terms (2):
mys shv

Identifier: GO:0090128
Parent terms: is a regulation of developmental process; is a regulation of synapse organization
Regulates: regulates synapse maturation
Child terms with annotated genes: positive regulation of synapse maturation (2)
